Endometrial Adenocarcinoma
Homo sapiens, Harmonizome dataset DisGeNET Gene-Disease Associations

An endometrial carcinoma that derives_from epithelial cells of glandular origin. (Human Disease Ontology, DOID_2870)

Link: https://www.disgenet.org/browser/0/1/0/C1153706
Set type: disease
Association: gene-disease associations curated from genetic association studies
Measurement: genetic association by data aggregation from genome-wide association and other genetic association studies

Genes (199):
ACKR3, ACTB, ACVR2B, ADAMTS1, ADIPOQ, ADM, AFP, AGTR1, AKR1C3, AKT1, APC, AR, ARID1A, BAX, BCL2, BRAF, BSG, CA12, CA2, CA9, CCL20, CCL5, CCND1, CCR6, CD109,
CD68, CDC42SE2, CDH1, CDK4, CDKN1A, CDKN2A, CEACAM5, CHST3, CKAP4, CLDN1, CLDN4, CLDN7, CRABP1, CSF1, CSF1R, CTNNB1, CTSD, CXCL1, CXCL12, CXCR2, CXCR4, CYLD, CYP19A1, CYP21A2, DAP,
DAPK1, DLL1, DUSP6, EBAG9, EDN1, EFNB2, EGFR, EIF4E, ELAPOR1, EPHA3, EPHB2, EPHB4, EPO, ERBB2, ERRFI1, ESR1, ESR2, ETS1, FASN, FGF2, FGF3, FGF7, FGFR2, FKBP4, FKBP5,
FOXC2, FOXL2, FOXO1, FOXR2, FST, FUT4, G6PC1, GH1, GHR, GPX3, HIF1A, HK2, HMGN5, HOXA10, HOXA11, HP, HRAS, HSD17B1, IFNG, IGF1, IGF2, IGFBP1, IL11, IL6, INHA,
INHBC, INSR, INTS2, IRF1, ITGB4, KCNH6, KLF9, KRAS, KRT17, LARP6, LAT, LGALS1, LGALS9, LIF, LNPEP, LRIG2, LSR, MAPK1, MAPK3, MDM2, MME, MMP12, MMP14, MMP9, MSH2,
MSH6, MSN, MSTN, MT-CO2, MTOR, MUC16, MUC2, MUC4, MUC5AC, MUC6, NDC80, NEU1, NEURL1, NOTCH1, NR1H3, NTSR1, OLFM4, PAEP, PARP1, PAX2, PCNA, PGF, PGR, PIGR, PIK3R2,
POTEF, POU5F1, PPARD, PPIB, PPME1, PRB1, PTEN, PTGER4, PTGS2, RACGAP1, RASSF1, RBP1, RCAN1, RHOC, RPE65, RPL36A, RRM2, SCGB1A1, SHBG, SLC12A9, SLC16A3, SLC16A4, SLC7A5, SLC9A1, SLIT2,
SLIT3, SMARCA4, SMARCB1, SMUG1, SPRY4, STAT3, STOML2, SYTL2, TCFL5, TGFA, TGFB1, TGFBR1, THBS2, THEMIS2, TNC, TNF, TP53, TP63, TSG101, UCN, UVRAG, VEGFA, WIF1, WNT7A
